Organism: Homo sapiens
Source: Harmonizome dataset GeneRIF Biological Term Annotations
Set type: biological term
Association: gene-biological term associations from literature-supported statements describing functions of genes
Measurement: association by literature curation

Genes (422):
FBXO4 SLC26A3 GRB7 CXCL12 HSPA5 NOS2 ITGB3 PRMT6 PEF1 ABCD1 MYO5B RNF4 NTHL1 CD47 PRLR HCAR2 GRK5 CBLL1 SOD1 RNASE1 RIGI FGFR3 MST1R LDLR ERBB3
VWF ABCG2 CDC37L1 NR2E3 ADRB1 GABPA JAK3 CD3E FOXP3 TBXA2R STING1 BMP2 MYO5A BIRC5 MDM2 BIRC2 ERBB2 TLR6 SYK TLE5 DMPK RAB1A IKBKB DEFB106A NOS3
SPOP BAX GJA1 MAP3K5 GBP2 PLEK ID1 CDCA8 HPX PITX2 LY86 CENPB ROCK1 MC4R S100B NOX4 NCR1 SIM2 RET PARK7 ARAF APOA1 MARS2 SUMO2 ID2
PADI4 CDH1 ABCC1 ZBP1 AVP LIMK1 SNCA DNTT DRD2 TNK2 TPT1 ERH HSP90AB1 MAPRE1 HTT SNX9 EDC3 ERO1B ERAP1 GYPA TLR4 CD3D IRAK4 ERCC6 CASP8
KARS1 IL6 TYROBP CEBPA MAPK9 CD81 MST1 ATP6AP2 SELL CXCR4 MUC1 JDP2 IGF1R MAPKAP1 EFHC1 TPI1 YWHAZ WDR62 RXFP1 TTN ESR2 GCNT1 TSFM PKD2 MTNR1A
MPL F11 FNDC5 DGCR8 MET MAPK3 CXCL8 MAX LTBR FOS ITGB1 NLGN1 SUGT1 BSG CBX5 AFDN DNTTIP1 AR CEP43 SDC4 APP DEFA1 CASP1 EGF MYD88
DLC1 TRPV1 PPP1CB ERN2 RAPGEF6 STIP1 ITGA4 PMS2 CSF1R SUPT4H1 ERBB4 HTR2C BCR C1GALT1 TRPM6 OAZ1 LRRK2 UBQLN2 EPHX2 PRKG1 CCR2 TJP1 OGG1 JUNB SUMO1
NUF2 XIAP AGR2 BNIP3 SUPT5H SCARB1 GBP5 FBXO7 POU1F1 PLOD3 CCL5 HJURP RAP1A TLR1 TRHR CD3G INSR CFTR SIRPA KEAP1 EIF2AK2 TXN F5 S100A1 NOS1
NTRK2 DNMT1 ARNT PLAUR APOBEC3C BCL2L2 NRG1 LY96 TAC1 PSMF1 TOP2A PTAFR MUC15 HCAR3 PTK2 DRD4 CCND1 KIF1A TTR UBL4A CD247 CASR NGFR ARNT2 FGFR1
WAS DIABLO TERF1 SRC CSNK2A1 IRF7 TSHR RND1 PAK1 AGER MAVS IGF2 RBBP8 JAK1 GLTP PTPRO TRAF6 STAT1 MCAM FXYD2 GHSR MMP14 L3MBTL1 RAD50 GUCY2D
KAT2B TGFB1 CAV1 OCLN ANGPT1 HOXA13 RAC1 DAPK1 ESR1 F11R SLC9A1 CASP3 APLP1 ADIPOQ KRAS NDC80 APLP2 ZHX1 APOE FGFR2 FGF10 FCGRT BANF1 JAML NR1I3
PAEP LPL DIAPH1 CDC34 SIM1 JUN FBLN5 VSNL1 TLR2 TP53BP2 TWIST1 MSH4 PRMT1 PLXNB1 HIF1A SELP RACK1 NHERF1 MMP25 FBXW7 CCL2 TEK MTPAP XPA SCOC
APOBEC3G PTPN11 RHOD GBP1 SYN1 IFNB1 GLP1R TICAM1 ROCK2 FEZ2 HSP90AA1 PIK3CG TSC2 ERAP2 HSP90AA2P UBQLN1 MZF1 ADIPOR1 ANGPTL4 JUND CLEC1B FLNA ATP2A2 MMP2 MAP2K7
SOX9 F13A1 CDK11B OPRM1 CRX STK4 CD180 STAU1 CHST6 CSK CBL SELPLG EPHA2 EGFR B4GALT1 RGS5 SFTPC TPM3 IRF3 MAPT PLAAT3 PTGIR TPP1 CDK2AP1 PRKAR2A
KTN1 HNF1B MLH1 CD4 FGF1 AGXT GNL3 NR3C1 CENPA ABCB10 CSF3R LMAN1 KDR APOA2 LHCGR NLK CLTRN VIM POLG2 VEGFA NFKB1 PTPRZ1 BST2 PTPRC BACE1
PSEN1 PRNP GJB2 PICK1 CLCN1 FKBP5 F10 TRB MAPK14 DPP4 CUL3 ERN1 CST3 NFE2L2 FLNC ACTG1 DUSP3 MALT1 MAGI1 MYO5C TLN1 WASF1 PUF60 STAT3 LCT
PPP1CA MTSS1 TFF1 CYGB PCBD1 HGF EPM2A MTNR1B PDCD6 SDC2 TGM2 MSH5 AKT1 TG CHEK2 NOTCH1 FEZ1 SGTA TMOD1 GUCY1B1 BDNF ANKRD1

Set: dimerization
